Organism: Mus musculus
Source: MSigDB 2026.2.Mm, GO biological process

Members (231):
4930438A08Rik A2m Abr Acod1 Adar Adcyap1 Ahr Alox15 Anxa1 Arg1 Arg2 Arrb2 Ascl2 Atg12 Atg5 Aurkb Banf1 Bcl6 Bcr C4bp C9orf72 Cactin Ccr1 Ccr2 Cd160
Cd274 Cd300a Cd46 Cd55 Cd55b Cd59a Cd59b Cd69 Cd80 Cd96 Ceacam1 Cep63 Clec12a Clec12b Clec2d Clec4g Clu Cnot7 Col3a1 Cr1l Cr2 Crk Dcst1 Ddx39a Dhx58
Dnaja3 Drd2 Dtx4 Dusp10 Dusp22 Eif4e2 Enpp3 Fam3a Fbxo38 Fcgr2b Fcrlb Fer Fgl2 Foxj1 Foxp3 Frk Gfer Gigyf2 Gpr17 Gpx1 Gpx2 Grb2 Grn Havcr2 Hfe
Hlx Ifi207 Ifnb1 Igf2 Igtp Il10 Il12b Il1rl1 Il2 Il20rb Il27ra Il33 Il4 Il4i1 Il4ra Il7r Inpp5d Ins1 Ins2 Irak3 Irf1 Irgm1 Irgm2 Isg15 Jak3
Klhl22 Klrb1b Klrd1 Klre1 Lag3 Lao1 Lgals1 Lgals3 Lgals9 Lilrb4a Loxl3 Lyar Mapk3 Masp1 Mc5r Mcoln1 Mettl3 Mkrn2 Mmp12 Mtor Muc4 Mul1 Nckap1l Ndfip1 Nectin2
Nectin4 Nlrc3 Nlrc5 Nlrp4a Nlrp4b Nlrp4c Nlrp4e Nlrp4f Nlrp6 Nlrx1 Nmi Nod2 Npy Npy1r Npy5r Oas1a Oas1c Oas1d Oas1e Oas1f Oas1h Oas3 Olfm4 Otop1 Parp1
Parp14 Parp3 Pdcd1 Pf4 Pim1 Pomc Pparg Ppp3cb Prkaa1 Psma1 Psmb4 Ptpn2 Ptpn6 Ptprc Pvr Ranbp2 Rc3h1 Rc3h2 Rps19 Samhd1 Samsn1 Selenos Serpinb9 Serpinb9b Serpinb9c
Serpinb9d Serpinb9e Serpinb9f Serpinb9g Serpinb9h Serping1 Sfn Sh2d1b1 Sh2d1b2 Slamf1 Slamf8 Smad7 Smcr8 Smim30 Smpdl3b Socs5 Spi1 Spn Stat2 Stat5a Stat6 Susd4 Syvn1 Tap1 Tap2
Tbx21 Tgfb1 Tigit Tnfaip3 Tnfrsf14 Tnfsf18 Tnfsf4 Trafd1 Trem2 Trex1 Trim21 Ttll12 Tyro3 Ufl1 Usp15 Usp18 Usp38 Usp5 Vsig4 Vsir Wdr41 Ythdf2 Ythdf3 Ywhag Ywhaz
Zbtb7b Zc3h12a Zdhhc18 Zdhhc9 Zfp35 Zp3r

Gene list: GOBP_NEGATIVE_REGULATION_OF_IMMUNE_RESPONSE
negative regulation of immune response
Exact source: GO:0050777
